UDP phosphatase activity
Mus musculus, Gene Ontology annotations

Catalysis of the reaction: UDP + H2O = UMP + phosphate.

Identifier: GO:0045134
Synonyms: UDP phosphohydrolase activity; uridine-diphosphatase activity
Parent terms: is a nucleoside diphosphate phosphatase activity
Aspect: molecular function
Evidence codes: EXP inferred from experiment; IBA biological aspect of ancestor; IDA direct assay; IEA electronic annotation; ISO sequence orthology; ISS sequence or structural similarity

Genes annotated directly (9):
- Cant1 (calcium activated nucleotidase 1): enables, IBA; IEA; ISO; ISO PMID:12167635
- Entpd1 (ectonucleoside triphosphate diphosphohydrolase 1): enables, ISS; IBA; ISO; IEA
- Entpd2 (ectonucleoside triphosphate diphosphohydrolase 2): enables, EXP PMID:18404504; IBA; ISO; IEA
- Entpd3 (ectonucleoside triphosphate diphosphohydrolase 3): enables, EXP PMID:15130768; IBA; ISO
- Entpd4 (ectonucleoside triphosphate diphosphohydrolase 4): enables, ISS; IBA; IEA; ISO
- Entpd5 (ectonucleoside triphosphate diphosphohydrolase 5): enables, IDA PMID:10369669; IDA PMID:21074248; IBA; IEA; 1 more
- Entpd6 (ectonucleoside triphosphate diphosphohydrolase 6): enables, ISS; IBA; ISO; IEA
- Entpd7 (ectonucleoside triphosphate diphosphohydrolase 7): enables, IBA
- Entpd8 (ectonucleoside triphosphate diphosphohydrolase 8): enables, EXP PMID:15122917; IBA; IEA; ISO
